Salmonella enterica subsp. enterica serovar Potsdam: curated Gene Ontology annotations
Source: UniProt-GOA
Evidence codes: ISS sequence or structural similarity

site-specific DNA-methyltransferase (adenine-specific) activity (molecular function, GO:0009007)
- hsdM (Type I restriction enzyme StySPI methylase subunit): enables, ISS
